# fasciitis

Organism: Homo sapiens
Source: Harmonizome dataset DISEASES Text-mining Gene-Disease Association Evidence Scores
Set type: disease
Association: gene-disease associations from automated text-mining of biomedical literature
Measurement: association by text-mining

Genes (153):
CCNF SPEG USP6 ZNRD2 CALD1 TCF20 CD34 CD68 NLRP11 CRP RAB3IL1 SLC2A4RG RGPD1 ALK TRPC4AP IL5 EYA2 GNAZ MYOG TNFRSF1B AZU1 FGF19 BET1 SERPING1 FEZF1
FEZF2 GPR162 HBA2 PIK3C2A CD46 IGLV5-48 TPM3 TPM4 C5AR1 DNA2 FN1 RANBP2 IDO1 CXCL8 F12 NAB2 PTPRF MYOD1 CAMP SUMF2 MYH9 HBA1 TGFB1 GH2 RAET1E
F8 TNFRSF13B NALF2 OAS1 NTRK3 CARD9 TLR2 ALB F2 TNFRSF1A PCSK7 CCN2 CCN4 EPHB3 ZFPM1 KLK11 IL1B ACVR1 TNF TIPARP BMP2K COL1A2 CACNA1B SMUG1 RECK
F3 IL6 MED12 HMGA2 LYZ DHX9 NR4A1 APOD GFAP CLTC DMBT1 MB HNMT GP2 PRIMA1 F13A1 MDM2 SERPINA5 CTSS HMGB1 ASPA PADI4 RELB CLEC2A CARS1
KRT5 AXIN2 INS PITX2 CA3 ELAVL1 CALB2 WT1 SMARCB1 PER3 PCNA REL CALM3 CALM2 CALM1 NOS3 TRAF6 HAS1 TWIST1 TP53 ADSL TLR4 FGF7 SERPINA4 FGF1
OR10T2 ITGA2 APPL1 OGT OR4F29 LRSAM1 ACP3 LYN BIRC3 KLK1 APC SERPINC1 MITF LAMP1 PIDD1 TSPO STAT6 PPT1 GH1 NPS ELP1 CTNNB1 SYK TRIM37 KRT19
ESR1 AR F5
